# TG(18:1(11Z)/14:0/18:1(11Z))[iso3]

Organism: Homo sapiens
Source: Harmonizome dataset HMDB Metabolites of Enzymes
Set type: metabolite
Association: protein-metabolite associations by manual literature curation
Measurement: association by literature curation

Genes (26):
MOGAT1, MOGAT3, CEL, PLIN4, DGAT1, P4HB, DGAT2, PNPLA3, MOGAT2, PNLIPRP1, MTTP, MGLL, PNLIPRP3, LIPG, APOC2, LIPF, LIPC, PNLIP, PNPLA4, PLB1, PNLIPRP2, LPL, GPAT3, LIPE, PNPLA2,
CES1

Link: http://www.hmdb.ca/metabolites/HMDB10434
